# PMC10273753-12920 2023 1570 MOESM1 ESM.docx-0-POU5F1 POU5F1

Organism: Homo sapiens
Source: Enrichr library Rummagene transcription factors
Set type: gene sets mined from supplementary tables of open-access papers
Resource: https://rummagene.com/

Genes (71):
PPARG PPM1D PPP2R1A PPP2R2A PPP4R2 PPP6C PRDM1 PRDM14 PREX2 PRKAR1A PRKCI PRKD1 PRKDC PRKN PRPF40B PRSS1 PRSS2 PRSS3 PRSS3P2 PTCH1 PTCH2 PTEN PTGIS PTP4A1 PTPN11
PTPRD PTPRO PTPRS PTPRT QKI RAB35 RAC1 RAC2 RAD21 RAD50 RAD51 RAD51B RAD51C RAD51D RAD52 RAD54B RAD54L RAF1 RARA RASA1 RB1 RBBP8 RBM10 RECQL RECQL4
REEP5 REL RET RFC4 RHEB RHOA RICTOR RIT1 RNF43 ROS1 RPS6KA3 RPS6KA4 RPS6KB2 RRAGC RRAS RRAS2 RSPO2 RTEL1 RUFY4 RUNX1 TAP1

Study: PMC10273753
